cbln1
Homo sapiens, Harmonizome dataset GeneRIF Biological Term Annotations

cerebellin 1 precursor. This gene encodes a cerebellum-specific precursor protein, precerebellin, with similarity to the globular (non-collagen-like) domain of complement component C1qB. Precerebellin is processed to give rise to several derivatives, including the hexadecapeptide, cerebellin, which is highly enriched in postsynaptic structures of Purkinje cells. Cerebellin has also been found in human and rat adrenals, where it has been shown to enhance the secretory activity of this gland. [provided by RefSeq, Aug 2008] (NCBI Entrez Gene Database, 869)

Set type: biological term
Association: gene-biological term associations from literature-supported statements describing functions of genes
Measurement: association by literature curation

Genes (2):
CBLN1, CBLN2
